Organism: Homo sapiens
Source: Harmonizome dataset DISEASES Text-mining Gene-Disease Association Evidence Scores
Set type: disease
Association: gene-disease associations from automated text-mining of biomedical literature
Measurement: association by text-mining

Genes (68):
PSG3, SFXN1, EPO, PSG2, CMC2, ERVFRD-1, FTH1, FTL, RAI14, TUBB2B, SERPINH1, EPOR, RHD, KNL1, PAPPA, SPEN, ADD3, RHCE, PGF, KLF1, SCO2, CGA, FLT1, REN, KEL,
ABO, GYPA, GLS2, ADAM12, TIE1, PTGDR, NPPA, GPX3, SPTB, IL3, RPS19, TUBA1A, EDN3, OR10T2, PLA2G2A, MC1R, CSH1, FGF7, CSH2, ACE2, HBG2, PER2, ANGPT2, CYGB, ANGPT1,
KRT84, PTER, TF, PER1, ERVW-1, PIGA, HAMP, VEGFC, AAAS, TBX1, PDGFB, CP, STAB2, VEGFA, AGT, GAPDH, GHRL, IGF2

Gene set: neonatal anemia
